Organism: Homo sapiens
Source: Probes & Drugs

Targets (4):
- HPGD (15-hydroxyprostaglandin dehydrogenase): biochemical pActivity 4.5
- NPC1 (NPC intracellular cholesterol transporter 1): biochemical pActivity 5.4
- RAB9A (RAB9A, member RAS oncogene family): biochemical pActivity 5.4
- TP53 (tumor protein p53): biochemical pActivity 4.85

Compound: PD243577
